Organism: Mus musculus
Source: DIANA-TarBase v9

Targets supported by HITS-CLIP (20):
Casp8ap2, Cdc42se1, Crcp, Fbxl14, Flcn, Flrt2, Gabpb2, Ireb2, Irf2bp2, Jag1, Kctd12, Klhdc10, Lgals1, Macf1, Nsd1, Nt5e, Pigs, Ppp1r12a, Prrc2c, Rps6ka3

Targets supported by qCLASH (6):
Gatm, Top1, Cwf19l1, Ctbp1, Tmem121b, Cd79b

microRNA: mmu-miR-96-5p
